Organism: Homo sapiens
Source: DisGeNET, all sources
Class: Pathologic Function

Score 0.3 or more (28):
CASP3 CASP8 FLT1 PLAT COL4A1 ACE F7 S100B SERPINC1 BAX BCL2 BCL2L1 CNTF COL4A2 HMOX1 HMOX2 ITGA2B ITGAV ITGB3 KDR MMP2 MMP3 MMP9 NPPB PLAU
POMC SPP1 VEGFA

Score 0.1 to 0.3 (83):
- IL1RN (interleukin 1 receptor antagonist)
- ANXA1 (annexin A1)
- APEX1 (apurinic/apyrimidinic endodeoxyribonuclease 1)
- AQP4 (aquaporin 4)
- BNIP3L (BCL2 interacting protein 3 like)
- C3 (complement C3)
- CASP9 (caspase 9)
- CD14 (CD14 molecule)
- DAG1 (dystroglycan 1)
- DCX (doublecortin)
- NQO1 (NAD(P)H quinone dehydrogenase 1)
- MTOR (mechanistic target of rapamycin kinase)
- MMP12 (matrix metallopeptidase 12)
- MT1A (metallothionein 1A)
- MT2A (metallothionein 2A)
- NFKB1 (nuclear factor kappa B subunit 1)
- NFKB2 (nuclear factor kappa B subunit 2)
- NFKBIA (NFKB inhibitor alpha)
- NPY (neuropeptide Y)
- PTGS2 (prostaglandin-endoperoxide synthase 2)
- RELA (RELA proto-oncogene, NF-kB subunit)
- RELB (RELB proto-oncogene, NF-kB subunit)
- THBS1 (thrombospondin 1)
- THBS2 (thrombospondin 2)
- CXCR4 (C-X-C motif chemokine receptor 4)
- BECN1 (beclin 1)
- SQSTM1 (sequestosome 1)
- SLC24A1 (solute carrier family 24 member 1)
- SLC8B1 (solute carrier family 8 member B1)
- MAP1LC3A (microtubule associated protein 1 light chain 3 alpha)
- CASP12 (caspase 12 (gene/pseudogene))
- APP (amyloid beta precursor protein)
- CST3 (cystatin C)
- ACVRL1 (activin A receptor like type 1)
- ABCC6 (ATP binding cassette subfamily C member 6)
- KRIT1 (KRIT1 ankyrin repeat containing)
- DLST (dihydrolipoamide S-succinyltransferase)
- ENG (endoglin)
- F13A1 (coagulation factor XIII A chain)
- F13B (coagulation factor XIII B chain)
- FGA (fibrinogen alpha chain)
- FGB (fibrinogen beta chain)
- FGG (fibrinogen gamma chain)
- FH (fumarate hydratase)
- FN1 (fibronectin 1)
- GDF2 (growth differentiation factor 2)
- GDNF (glial cell derived neurotrophic factor)
- CFH (complement factor H)
- CFI (complement factor I)
- JAK2 (Janus kinase 2)
- SMAD4 (SMAD family member 4)
- MAX (MYC associated transcriptional regulator X)
- CD46 (CD46 molecule)
- MDH2 (malate dehydrogenase 2)
- NF2 (NF2, moesin-ezrin-radixin like (MERLIN) tumor suppressor)
- PDGFB (platelet derived growth factor subunit B)
- PROS1 (protein S)
- PTCH1 (patched 1)
- RET (ret proto-oncogene)
- SDHA (succinate dehydrogenase complex flavoprotein subunit A)
- SDHB (succinate dehydrogenase complex iron sulfur subunit B)
- SDHC (succinate dehydrogenase complex subunit C)
- SDHD (succinate dehydrogenase complex subunit D)
- SMARCB1 (SWI/SNF related BAF chromatin remodeling complex subunit B1)
- VHL (von Hippel-Lindau tumor suppressor)
- SLC25A11 (solute carrier family 25 member 11)
- FCGR2C (Fc gamma receptor IIc (gene/pseudogene))
- SLC25A44 (solute carrier family 25 member 44)
- TMEM94 (transmembrane protein 94)
- SH2B3 (SH2B adaptor protein 3)
- PDCD10 (programmed cell death 10)
- PMF1 (polyamine modulated factor 1)
- USP18 (ubiquitin specific peptidase 18)
- KIF1B (kinesin family member 1B)
- PARVB (parvin beta)
- SUFU (SUFU negative regulator of hedgehog signaling)
- SDHAF2 (succinate dehydrogenase complex assembly factor 2)
- TMEM127 (transmembrane protein 127)
- COLGALT1 (collagen beta(1-O)galactosyltransferase 1)
- CCM2 (CCM2 scaffold protein)
- PMF1-BGLAP (PMF1-BGLAP readthrough)
- HELLPAR (HELLP associated long non-coding RNA)
- LINC02444 (long independently transcribed non-coding RNA 2444)

Score below 0.1, mostly text-mined (11):
- APOE (apolipoprotein E)
- SERPINA3 (serpin family A member 3)
- AGTR1 (angiotensin II receptor type 1)
- APOB (apolipoprotein B)
- APOH (apolipoprotein H)
- ESR1 (estrogen receptor 1)
- HCRT (hypocretin neuropeptide precursor)
- IGFBP3 (insulin like growth factor binding protein 3)
- MTHFR (methylenetetrahydrofolate reductase)
- HSPB8 (heat shock protein family B (small) member 8)
- TUBB1 (tubulin beta 1 class VI)

Disease: Cerebral Hemorrhage
UMLS: C2937358
